Organism: Homo sapiens
Source: INOH, ConsensusPathDB

Genes (24):
ALDOA, ALDOB, ALDOC, FBP1, FBP2, G6PD, GPI, H6PD, PFKL, PFKM, PFKP, PGD, PGLS, PGM1, PPAT, PRPS1L1, PRPS2, RBKS, RPIA, TALDO1, TKT, TKTL1, TKTL2, UMPS

Pathway: Pentose phosphate cycle
